Gene set: Glycosylphosphatidylinositol deficiency
Species: Homo sapiens
Database: Enrichr library Rare Diseases GeneRIF ARCHS4 Predictions
Set type: genes associated with a disease
Resource: https://www.ncbi.nlm.nih.gov/gene/about-generif

Genes (200):
ABTB1 AC018755.18 ADAM8 ADGRE5 ADGRG3 ADRM1 AGTRAP ALG3 APEH ARAF ARF1 ARF5 ASL AUP1 B3GNT8 BCAP31 BCKDK BSG CANT1 CD63 CEACAM3 CERS2 CLDN9 CMTM6 CNN2
CNPY3 COASY COMMD5 COPG1 CORO1B CPNE1 CSF3R CXCL12 CXCR1 CXCR2 DAP DDOST DHX34 DOK3 DPP3 DUXAP8 DYNC2I2 ECH1 EDEM2 EEFSEC EIF6 ELAPOR1 ERGIC1 ERGIC3 FAM157A
FAM234A FIS1 FLAD1 FLOT2 FPGS FPR1 FRAT2 FUT7 FZD5 G6PC3 GANAB GBA1 GET3 GFUS GLB1 GMPPA GNB2 GPAA1 GPR108 GUSB HACL2 HDHD5 HIBADH HM13 ICAM3
IFITM2 IFITM3 IFRD2 IL17RB IL31 IL5 IMPDH1 INTS5 IPO4 LAMP2 LAPTM4A LGALS3BP LILRA5 LILRB3 LIMK2 LLNLF-173C4.2 LMAN2 LRP10 LRPAP1 MAF1 MAN1B1 MAP3K11 MBOAT7 MMP25 MSRB1
MTX1 NADK NAGLU NCSTN NECTIN2 NELFE NFAM1 NUCB1 P4HB PDIA3 PDIA4 PDIA6 PGAP3 PIGV PLET1 PLIN3 PLP2 POLD2 POR PPIB PROK2 PRSS30P PTTG1IP PXN PYGO2
R3HDM4 RAB1B RBM42 RER1 RGL2 RNF167 RNPEP RP11-201K10.3 RP11-468E2.1 RP11-73E6.2 RP4-669L17.8 RPN1 RPN2 S100A11 S100A16 S100A9 SALL4 SCAMP2 SCAMP3 SEC13 SECTM1 SF3B4 SHISA5 SHKBP1 SIGLEC5
SIGMAR1 SIL1 SKIC2 SLC16A5 SLC1A5 SLC25A39 SLC29A1 SLC35B2 SLC38A10 SLC39A1 SLC61A1 SNRPB SNX17 SPINT2 SRPRA STX10 STXBP2 SUMF2 SURF4 TAGLN2 TALDO1 TECR TKT TM9SF1 TM9SF4
TMBIM6 TMED2 TMED9 TMEM109 TMEM161A TMEM179B TMEM205 TNFRSF10C TNFRSF1A TOMM34 TPD52L2 TRAPPC14 TSEN34 TSPAN15 TSPAN4 TSPO TUFM VASP VSIR WAS XKR8 YIF1A ZDHHC12 ZDHHC18 ZYX
